# Reduced hepatic dihydropyrimidinase activity

Organism: Homo sapiens
Source: Human Phenotype Ontology gene annotations

Activity of dihydropyrimidinase in the liver below the lower limit of normal.

Genes with this phenotype in their diseases (1):
- DPYS (dihydropyrimidinase): dihydropyrimidinuria (OMIM:222748)

Identifier: HP:6000083
Parent terms: is a Abnormal liver enzyme activity or concentration
